Relations of Homo sapiens CHI3L1 in MSigDB transcription factor motif sets, through Pathway Commons

CHI3L1 has its expression controlled by ETS2; FOXO4.